Therapeutic Target Database, clinical trial target

Drugs by highest clinical status
Phase 3: Curcumin (inhibitor)
Phase 2: PMX-53 (inhibitor)
Investigative: Alpha-methylcubebin (inhibitor); MEDIORESINOL (inhibitor); (-)-yatein (inhibitor); 3-(5-[1,3]dithiolan-2-yl-furan-2-yl)pyridine (inhibitor); (-)-cubebinin (inhibitor); PALMATINE (inhibitor); 1,2-Diacetoxylycorine (inhibitor); Geranylcoumarin (inhibitor); (-)-cubebininolide (inhibitor); (-)-dihydroclusin (inhibitor); 3-(3-methylthiophen-2-yl)pyridine (inhibitor); (-)-thujaplicatintrimethyl ether (inhibitor); DIETHOXYFLOURESCEIN (inhibitor); 1-Acetoxy-2-tert-butyldimethylsilyl-oxylycorine (inhibitor); 1-Acetoxylycorine (inhibitor); (-)-clusin (inhibitor); ETHOXYCLUSIN (inhibitor); (8R,8'R)-4-hydroxycubebinone (inhibitor); 5-Pyridin-3-yl-thiophene-2-carbaldehyde oxime (inhibitor); BERGAPTOL (inhibitor); 2-tert-Butyldimethylsilyloxylycorine (inhibitor); 5-(2-phenethylpiperazin-1-yl)-1H-indazole (inhibitor); GSK-8062 (inhibitor); TILIROSIDE (inhibitor); 3-(5-((methylthio)methyl)furan-2-yl)pyridine (inhibitor); Go-Y026 (inhibitor); (-)-cubebin (inhibitor); 3-(pyridin-3-yl)prop-2-yn-1-amine (inhibitor); Alpha-Hydroxy-Midazolam (inhibitor); 2,5-bis(4-hydroxybenzylidene)cyclopentanone (inhibitor); (8R,8'R,9'S)-5-methoxyclusin (inhibitor); JATRORRHIZINE (inhibitor); 2-fluoro-5-(3-methylthiophen-2-yl)pyridine (inhibitor); HINOKININ (inhibitor); 4-[2-(4-Imidazol-1-yl-phenoxy)-ethyl]-morpholine (inhibitor); DIHYDROCUBEBIN (inhibitor); 3,3-(1,3-Thiazole-2,5-diyl)diphenol (inhibitor); Methyl-(5-pyridin-3-yl-thiophen-2-yl)-amine (inhibitor); 3-[3-(4-Imidazol-1-yl-phenoxy)-propyl]-pyridine (inhibitor); 4-[3-(4-Imidazol-1-yl-phenoxy)-propyl]-pyridine (inhibitor); 4-(6-Methoxynaphthalen-2-yl)isoquinoline (inhibitor); 3-[3-(4-Methoxybenzyl)naphthalen-2-yl]pyridine (inhibitor); 1H-1,2,3-benzotriazol-1-amine (inhibitor); 1,1':4',1''-terphenyl-3,3''-diol (inhibitor); 1-(4-Butoxy-phenyl)-1H-imidazole (inhibitor); 6-Pyridin-3-yl-3,4-dihydronaphthalen-2(1H)-one (inhibitor); 3-methoxy-5-(6-methoxynaphthalen-2-yl)pyridine (inhibitor); 2-(4-Imidazol-1-yl-phenoxymethyl)-pyridine (inhibitor); 1-(3,4-DICHLOROPHENYL)-6-(METHOXYMETHYL)-3-AZABICYCLO[4.1.0]HEPTANE (ENANTIOMERIC MIX) (inhibitor); 1-(METHOXYMETHYL)-6-(NAPHTHALEN-2-YL)-3-AZABICYCLO[4.1.0]HEPTANE (ENANTIOMERIC MIX) (inhibitor); 6-(3,4-DICHLOROPHENYL)-1-[1-(METHYLOXY)-3-BUTEN-1-YL]-3-AZABICYCLO[4.1.0]HEPTANE (DIASTEREOMERIC MIX) (inhibitor); 3-[5-(4-Hydroxyphenyl)-3-thienyl]phenol (inhibitor); 2-[3-(4-Imidazol-1-yl-phenoxy)-propyl]-pyridine (inhibitor); (5-pyridin-3-yl-furan-2-yl)methanethiol (inhibitor); 4-[5-(3-Hydroxyphenyl)-3-thienyl]-2-methylphenol (inhibitor); 2-Fluoro-4-[5-(3-hydroxyphenyl)-2-thienyl]phenol (inhibitor); 4-[5-(3-Hydroxyphenyl)-2-thienyl)-2-methyl]phenol (inhibitor); 2-(2-(4-tert-Butylphenylthio)ethyl)-1H-imidazole (inhibitor); ML-3375 (inhibitor); ML-3403 (inhibitor)
Investigative: ML-3163 (inhibitor); 6-(3-Hydroxy-phenyl)-naphthalen-2-ol (inhibitor); BMS-536924 (inhibitor); Heme (inhibitor)

Function: In liver microsomes, this enzyme is involved in an NADPH-dependent electron transport pathway. It performs a variety of oxidation reactions (e. g. caffeine 8-oxidation, omeprazole sulphoxidation, midazolam 1'-hydroxylation and midazolam 4-hydroxylation) of structurally unrelated compounds, including steroids, fatty acids, and xenobiotics. Acts as a 1,8-cineole 2-exo-monooxygenase. The enzyme also hydroxylates etoposide. Catalyzes 4-beta-hydroxylation of cholesterol. May catalyze 25-hydroxylation of cholesterol in vitro. Catalyzes sulfoxidation of the anthelmintics albendazole and fenbendazole. Cytochromes P450 are a group of heme-thiolate monooxygenases.
EC number: EC 1.14.14.-
Class: Paired donor oxygen oxidoreductase
Synonyms: Taurochenodeoxycholate 6-alpha-hydroxylase; Quinine 3-monooxygenase; P450-PCN1; Nifedipine oxidase; NF-25; HLp; Cytochrome P450-PCN1; Cytochrome P450 NF-25; Cytochrome P450 HLp; Cytochrome P450 3A4; Cytochrome P450 3A3; CYPIIIA4; CYPIIIA3; CYP3A3; Albendazole sulfoxidase; Albendazole monooxygenase (sulfoxide-forming); 1,8-cineole 2-exo-monooxygenase
Gene: CYP3A4
Target: Albendazole monooxygenase (CYP3A4)
